Gene set: PMC7116965-mmc3.xls-AB NFkB-RELA-Symbol RELA
Species: Homo sapiens
Database: Enrichr library Rummagene transcription factors
Study: PMC7116965
Set type: gene sets mined from supplementary tables of open-access papers
Resource: https://rummagene.com/

Genes (115):
- CITED2 (Cbp/p300 interacting transactivator with ED-rich tail 2)
- UBE2R2 (ubiquitin conjugating enzyme E2 R2)
- ARAP1 (ArfGAP with RhoGAP domain, ankyrin repeat and PH domain 1)
- CUL2 (cullin 2)
- BRAF (B-Raf proto-oncogene, serine/threonine kinase)
- ASAP1 (ArfGAP with SH3 domain, ankyrin repeat and PH domain 1)
- SPRY4 (sprouty RTK signaling antagonist 4)
- FGF8 (fibroblast growth factor 8)
- NFATC1 (nuclear factor of activated T cells 1)
- ST6GALNAC6 (ST6 N-acetylgalactosaminide alpha-2,6-sialyltransferase 6)
- PXN (paxillin)
- OSMR (oncostatin M receptor)
- NFATC2 (nuclear factor of activated T cells 2)
- SMURF2 (SMAD specific E3 ubiquitin protein ligase 2)
- TGFBR1 (transforming growth factor beta receptor 1)
- PPP1R1A (protein phosphatase 1 regulatory inhibitor subunit 1A)
- DLL1 (delta like canonical Notch ligand 1)
- SOCS5 (suppressor of cytokine signaling 5)
- JAK3 (Janus kinase 3)
- ATP6V1C2 (ATPase H+ transporting V1 subunit C2)
- PIK3R5 (phosphoinositide-3-kinase regulatory subunit 5)
- SPRY2 (sprouty RTK signaling antagonist 2)
- MINK1 (misshapen like kinase 1)
- RPS6KA1 (ribosomal protein S6 kinase A1)
- AKT3 (AKT serine/threonine kinase 3)
- TCF7 (transcription factor 7)
- CLCF1 (cardiotrophin like cytokine factor 1)
- SMARCA2 (SWI/SNF related BAF chromatin remodeling complex subunit ATPase 2)
- DUSP6 (dual specificity phosphatase 6)
- NFAT5 (nuclear factor of activated T cells 5)
- NFKB1 (nuclear factor kappa B subunit 1)
- CCNB1IP1 (cyclin B1 interacting protein 1)
- CDC27 (cell division cycle 27)
- DMD (dystrophin)
- GRIA2 (glutamate ionotropic receptor AMPA type subunit 2)
- SIRT2 (sirtuin 2)
- DCTN1 (dynactin subunit 1)
- MAX (MYC associated transcriptional regulator X)
- COL4A6 (collagen type IV alpha 6 chain)
- MARCKS (myristoylated alanine rich protein kinase C substrate)
- MECOM (MDS1 and EVI1 complex locus)
- CBLB (Cbl proto-oncogene B)
- SH3BP2 (SH3 domain binding protein 2)
- EZH2 (enhancer of zeste 2 polycomb repressive complex 2 subunit)
- CCND2 (cyclin D2)
- FGF13 (fibroblast growth factor 13)
- JAK2 (Janus kinase 2)
- NR2F1 (nuclear receptor subfamily 2 group F member 1)
- PDGFRA (platelet derived growth factor receptor alpha)
- MAPK13 (mitogen-activated protein kinase 13)
- MEF2C (myocyte enhancer factor 2C)
- TRIO (trio Rho guanine nucleotide exchange factor)
- CTBP2 (C-terminal binding protein 2)
- SOCS2 (suppressor of cytokine signaling 2)
- MAP3K8 (mitogen-activated protein kinase kinase kinase 8)
- ACMSD (aminocarboxymuconate semialdehyde decarboxylase)
- VCL (vinculin)
- SHC3 (SHC adaptor protein 3)
- PLCB2 (phospholipase C beta 2)
- RELA (RELA proto-oncogene, NF-kB subunit)
- CYTH1 (cytohesin 1)
- IL2 (interleukin 2)
- UTRN (utrophin)
- DUSP2 (dual specificity phosphatase 2)
- TBL1XR1 (TBL1X/Y related 1)
- RARA (retinoic acid receptor alpha)
- ENPP2 (ectonucleotide pyrophosphatase/phosphodiesterase 2)
- RFNG (RFNG O-fucosylpeptide 3-beta-N-acetylglucosaminyltransferase)
- NANS (N-acetylneuraminate synthase)
- FASLG (Fas ligand)
- RASGRF1 (Ras protein specific guanine nucleotide releasing factor 1)
- WNT8B (Wnt family member 8B)
- CSF2 (colony stimulating factor 2)
- GRIN2B (glutamate ionotropic receptor NMDA type subunit 2B)
- SHC1 (SHC adaptor protein 1)
- APC2 (APC regulator of Wnt signaling pathway 2)
- PRKDC (protein kinase, DNA-activated, catalytic subunit)
- TRAF7 (TNF receptor associated factor 7)
- FZD4 (frizzled class receptor 4)
- TLN1 (talin 1)
- RBPJ (recombination signal binding protein for immunoglobulin kappa J region)
- CACNG2 (calcium voltage-gated channel auxiliary subunit gamma 2)
- ORC4 (origin recognition complex subunit 4)
- UBE2M (ubiquitin conjugating enzyme E2 M)
- NDST1 (N-deacetylase and N-sulfotransferase 1)
- CD40 (CD40 molecule)
- FGF12 (fibroblast growth factor 12)
- PRKG1 (protein kinase cGMP-dependent 1)
- PAK1 (p21 (RAC1) activated kinase 1)
- FGFR3 (fibroblast growth factor receptor 3)
- KAT6B (lysine acetyltransferase 6B)
- PRLR (prolactin receptor)
- RASGRP4 (RAS guanyl releasing protein 4)
- CDK2 (cyclin dependent kinase 2)
- CACNA1C (calcium voltage-gated channel subunit alpha1 C)
- ARHGAP6 (Rho GTPase activating protein 6)
- CACNB1 (calcium voltage-gated channel auxiliary subunit beta 1)
- RALGDS (ral guanine nucleotide dissociation stimulator)
- PTPN7 (protein tyrosine phosphatase non-receptor type 7)
- CXXC4 (CXXC finger protein 4)
- SFRP2 (secreted frizzled related protein 2)
- IL23A (interleukin 23 subunit alpha)
- NR4A1 (nuclear receptor subfamily 4 group A member 1)
- HES7 (hes family bHLH transcription factor 7)
- EXTL3 (exostosin like glycosyltransferase 3)
- ELK1 (ETS transcription factor ELK1)
- GNAO1 (G protein subunit alpha o1)
- MAPK14 (mitogen-activated protein kinase 14)
- ARHGEF6 (Rac/Cdc42 guanine nucleotide exchange factor 6)
- CSNK1E (casein kinase 1 epsilon)
- TPTEP2-CSNK1E (TPTEP2-CSNK1E readthrough)
- MEF2D (myocyte enhancer factor 2D)
- SOS1 (SOS Ras/Rac guanine nucleotide exchange factor 1)
- HEMK1 (HemK methyltransferase 1, mitochondrial release factors N(5)-glutamine)
- MEF2A (myocyte enhancer factor 2A)
